regulation of lipid metabolic process (GO:0019216)
Mus musculus, miEAA, GO Annotations indirect mature

microRNAs (98):
mmu-miR-15a-5p mmu-miR-544-3p mmu-miR-374b-5p mmu-miR-362-5p mmu-miR-17-5p mmu-miR-467f mmu-miR-409-3p mmu-miR-1897-5p mmu-miR-706 mmu-miR-335-3p mmu-miR-465c-5p mmu-miR-297a-5p mmu-miR-804 mmu-miR-3089-5p mmu-miR-145a-5p mmu-miR-743b-3p mmu-miR-1907 mmu-miR-3064-3p mmu-miR-410-3p mmu-miR-195a-5p mmu-miR-27b-3p mmu-miR-758-3p mmu-miR-149-5p mmu-miR-3572-3p mmu-miR-10a-5p
mmu-miR-27a-5p mmu-miR-22-3p mmu-miR-495-3p mmu-miR-335-5p mmu-miR-466i-3p mmu-miR-1192 mmu-miR-466o-3p mmu-miR-9-5p mmu-miR-465b-5p mmu-miR-344b-3p mmu-miR-665-3p mmu-miR-3087-3p mmu-miR-19b-3p mmu-miR-3470b mmu-miR-344d-3p mmu-miR-10b-5p mmu-miR-1897-3p mmu-miR-467h mmu-miR-26a-5p mmu-miR-669f-3p mmu-miR-3102-3p mmu-miR-322-5p mmu-miR-142a-5p mmu-miR-181a-5p mmu-let-7b-5p
mmu-miR-223-3p mmu-miR-15b-5p mmu-miR-467e-5p mmu-let-7d-5p mmu-miR-465a-5p mmu-miR-541-5p mmu-miR-7b-5p mmu-miR-466l-3p mmu-miR-129-1-3p mmu-miR-298-5p mmu-miR-129-5p mmu-miR-3098-3p mmu-miR-743a-3p mmu-miR-712-5p mmu-miR-139-3p mmu-miR-340-5p mmu-miR-466m-3p mmu-miR-339-5p mmu-miR-206-3p mmu-miR-329-3p mmu-miR-1904 mmu-miR-124-3p mmu-miR-1896 mmu-miR-133a-3p mmu-miR-3082-5p
mmu-miR-1199-5p mmu-miR-129-2-3p mmu-miR-741-3p mmu-miR-146a-5p mmu-miR-133b-3p mmu-miR-687 mmu-miR-709 mmu-miR-466f-3p mmu-miR-362-3p mmu-miR-3093-5p mmu-miR-3057-5p mmu-miR-143-3p mmu-miR-344e-3p mmu-miR-5135 mmu-miR-27a-3p mmu-miR-190a-5p mmu-miR-497a-5p mmu-miR-467b-5p mmu-miR-1195 mmu-miR-301b-3p mmu-miR-16-5p mmu-miR-34a-5p mmu-miR-684
